Organism: Rattus norvegicus
Source: Gene Ontology annotations
Aspect: molecular function
Evidence codes: IBA biological aspect of ancestor; ISO sequence orthology

Genes annotated directly (3):
- Akr1c1 (aldo-keto reductase family 1, member C1): enables, ISO
- Akr1c2 (aldo-keto reductase family 1, member C2): enables, IBA; ISO
- Akr1c3 (aldo-keto reductase family 1, member C3): enables, IBA; ISO

Genes annotated directly: enables, IBA (7):
Akr1c12, Akr1c12l1, Akr1c13, Akr1c14, Akr1c19, Akr1c8, Akr1d1

GO term: ketosteroid monooxygenase activity
Catalysis of the reaction: O2 + NADPH + progesterone = H2O + NADP+ + testosterone acetate.
Identifier: GO:0047086
Parent terms: is a oxidoreductase activity, acting on paired donors, with incorporation or reduction of molecular oxygen, NAD(P)H as one donor, and incorporation of one atom of oxygen
